Organism: Homo sapiens
Source: Harmonizome dataset GO Biological Process Annotations 2025
Set type: biological process
Association: gene-biological process associations from curated gene annotations
Measurement: association by literature curation

Genes (32):
CD22, CD86, CLCF1, CR1, DNAJB9, EPHB2, FCGR2B, FCRL3, GALNT2, GNPDA1, HLA-E, IL10, IL13, IL13RA1, IL2, IL21, IL2RG, IL4, IL6, MZB1, PHB1, PHB2, PTPRC, RBP4, SASH3,
STX4, SUPT6H, TLR9, TNFRSF4, TNFSF4, VAMP3, XBP1

Gene set: regulation of immunoglobulin production
Any process that modulates the frequency, rate, or extent of immunoglobulin production. (Gene Ontology, GO_0002637)
Link: http://amigo.geneontology.org/amigo/term/GO:0002637
